Set: NANOG
Species: Homo sapiens
Database: Enrichr library Transcription Factor PPIs
Set type: proteins that physically interact with the named protein or belong to its complex

Genes (160):
ZNF281, PPAN, MOV10, RPS29, PSMD2, RUVBL1, NR0B1, TUBA4A, SP1, SMARCA2, SALL4, CSNK2A1, RPS3, KRT1, PHC1, THOC5, CHD4, DPY30, FOXM1, SIN3A, TEX10, WDR18, WAPL, TBX3, CAPZA1,
PABPC1, PRMT5, DIDO1, ESRRB, TRIM28, ZSCAN10, MYBBP1A, G3BP2, ZMYM2, SLC8A1, PDHB, DOT1L, NSUN2, REL, SMARCA5, RUVBL2, GATAD2A, RELB, SSRP1, HSPB1, TLR4, GAPDH, EED, NONO, KRT6B,
RELA, RPS27, SALL1, TUBB2B, LAS1L, ORC1, IGF2BP1, DNTTIP2, RFC2, NOL6, HDAC1, NSD2, RFC5, SENP3, FXR1, DNAJA1, GTPBP4, TUFM, CDC73, NFKB2, UHRF1, RBBP7, GDF3, DNMT3L, PELP1,
TUBA1A, MED12, NOP14, CAPZA2, POGZ, SOX2, PFKP, PSMC1, RPS4Y2, HSPA4, PSMD11, HELLS, PBRM1, TDH, MCM3, SLC25A13, ILF2, DDX27, DNTTIP1, MSH6, STAG1, TSR1, KPNB1, KRT16, GNL3,
NIP7, PSMD6, AHDC1, PML, ATXN2L, MSH2, FBXO30, AHCTF1, TOP2A, TRIP12, RIF1, XPO4, UBC, PSMD12, RBBP4, PIN1, DNMT3B, REST, SUPT16H, MYO1E, RAD21, PARP1, PSMC4, MDN1, POLR2H,
KRT9, RFC4, MBD3, NUFIP2, ABCF2, PSIP1, NACC1, TRERF1, BYSL, RBMXL2, CBX1, WFDC5, TRIM27, PSMD7, SMARCA4, CAPZB, ARID5B, TUBB4B, EIF6, POU5F1, L1TD1, MTA2, GNL3L, KRT5, GATAD2B,
RBM14, HSPD1, PSMD1, RHOXF2, NVL, RNF2, HDAC2, RCC2, MTA1, KDM1A
